Organism: Homo sapiens
Source: TFLink, small- and large-scale evidence (part 2 of 3)

Targets, continued:
GRPEL1, GRPEL2, GRWD1, GRXCR2, GSDMC, GSE1, GSK3A, GSK3B, GSKIP, GSPT1, GSR, GSS, GSTA4, GSTCD, GSTO2, GSTP1, GSTZ1, GTF2A1, GTF2A2, GTF2B, GTF2E1, GTF2E2, GTF2F1, GTF2F2, GTF2H1,
GTF2H3, GTF2H4, GTF2H5, GTF2I, GTF2IRD1, GTF3A, GTF3C1, GTF3C2, GTF3C3, GTF3C4, GTF3C6, GTPBP1, GTPBP10, GTPBP2, GTPBP3, GTPBP4, GTPBP6, GTPBP8, GTSE1, GUCA2A, GUCD1, GUF1, GUK1, GUSB, GVQW3,
GXYLT1, GYG1, GYS1, GZF1, H1-0, H1-10, H1-2, H1-4, H1-5, H1-6, H2AC11, H2AC12, H2AC14, H2AC18, H2AC20, H2AC21, H2AC25, H2AC4, H2AC6, H2AC7, H2AJ, H2AX, H2AZ1, H2AZ2, H2BC11,
H2BC12, H2BC14, H2BC15, H2BC17, H2BC21, H2BC26, H2BC3, H2BC4, H2BC5, H2BC9, H3-3A, H3C1, H4C1, H6PD, HABP4, HACD1, HACD2, HACD3, HACE1, HACL1, HACL2, HADHA, HADHB, HAGH, HAGHL,
HAPSTR1, HARBI1, HARS1, HARS2, HAS2, HAS3, HASPIN, HAT1, HAUS1, HAUS2, HAUS3, HAUS4, HAUS5, HAUS6, HAUS8, HAVCR2, HAX1, HBE1, HBEGF, HBG2, HBP1, HBQ1, HBS1L, HCCS, HCFC1,
HCFC1R1, HCFC2, HCN2, HCN3, HCST, HDAC1, HDAC10, HDAC11, HDAC2, HDAC3, HDAC4, HDAC5, HDAC6, HDAC8, HDDC3, HDGF, HDGFL2, HDHD2, HDHD3, HDIP1, HEATR1, HEATR3, HEATR5A, HEATR5B, HEATR6,
HEBP1, HECA, HECTD1, HECTD2, HECTD3, HECTD4, HEG1, HELB, HELLS, HELQ, HELZ, HELZ2, HEMK1, HEMK2, HENMT1, HERC1, HERC3, HERC4, HERC5, HERPUD1, HERPUD2, HES1, HES2, HES4, HES7,
HESX1, HEXB, HEXD, HEXIM1, HEXIM2, HEY1, HEYL, HGH1, HGSNAT, HHEX, HIBADH, HIBCH, HIC1, HID1, HIF1A, HIGD1A, HIGD2A, HIGD2B, HIKESHI, HILPDA, HINFP, HINT1, HINT2, HINT3, HIP1,
HIP1R, HIPK1, HIPK2, HIRA, HIVEP1, HIVEP3, HJURP, HJV, HLA-DMA, HLCS, HLF, HLTF, HLX, HM13, HMBOX1, HMBS, HMCES, HMCN1, HMCN2, HMG20B, HMGA1, HMGB1, HMGB2, HMGCL, HMGCR,
HMGCS1, HMGN1, HMGN2, HMGN3, HMGN4, HMGN5, HMGXB3, HMGXB4, HMMR, HMOX2, HMX3, HNF4G, HNRNPA0, HNRNPA1, HNRNPA2B1, HNRNPA3, HNRNPAB, HNRNPC, HNRNPD, HNRNPDL, HNRNPF, HNRNPH1, HNRNPH2, HNRNPH3, HNRNPK,
HNRNPL, HNRNPLL, HNRNPM, HNRNPR, HNRNPU, HNRNPUL1, HNRNPUL2, HNRNPUL2-BSCL2, HOMER1, HOMER2, HOMEZ, HOOK1, HOOK2, HOOK3, HOXA1, HOXA11, HOXA13, HOXA5, HOXA6, HOXB3, HOXB5, HOXB6, HOXB9, HOXC10, HOXC11,
HOXC12, HOXC13, HOXC4, HOXC5, HOXC9, HOXD10, HOXD12, HP1BP3, HPCAL1, HPDL, HPF1, HPRT1, HPS3, HPS4, HPS5, HPS6, HPX, HRAS, HRC, HRCT1, HRH1, HRK, HROB, HS1BP3, HS2ST1,
HSBP1, HSBP1L1, HSCB, HSD11B1L, HSD17B10, HSD17B11, HSD17B12, HSD17B14, HSD17B6, HSD17B8, HSD3B7, HSDL1, HSDL2, HSF2, HSF2BP, HSF4, HSH2D, HSP90AA1, HSP90AB1, HSP90B1, HSPA13, HSPA14, HSPA1A, HSPA1B, HSPA1L,
HSPA2, HSPA4, HSPA5, HSPA6, HSPA9, HSPB1, HSPB6, HSPB8, HSPB9, HSPBAP1, HSPBP1, HSPE1, HSPE1-MOB4, HSPG2, HSPH1, HTATSF1, HTD2, HTR5A, HTR7, HTRA2, HTT, HUS1, HUWE1, HYAL2, HYAL3,
HYCC1, HYCC2, HYI, HYKK, HYOU1, HYPK, IARS1, IBA57, IBTK, ICAM1, ICAM3, ICAM5, ICE2, ICMT, ID1, ID2, ID3, IDE, IDH1, IDH2, IDH3A, IDH3B, IDH3G, IDI1, IDNK,
IER2, IER3, IER3IP1, IER5, IER5L, IFI16, IFI27L1, IFI35, IFI6, IFIH1, IFIT1, IFITM2, IFNAR1, IFNGR1, IFNLR1, IFRD1, IFRD2, IFT122, IFT140, IFT172, IFT20, IFT22, IFT27, IFT38, IFT46,
IFT52, IFT54, IFT56, IFT70A, IFT70B, IFT80, IFT81, IFTAP, IGBP1, IGF1R, IGF2BP1, IGF2BP3, IGF2R, IGFL4, IGFLR1, IGHMBP2, IGLV1-47, IGLV11-55, IGLV3-12, IGLV3-21, IGLV3-32, IGLV6-57, IGLV9-49, IGSF22, IGSF8,
IGSF9, IKBIP, IKBKB, IKBKE, IKZF2, IKZF4, IKZF5, IL10RA, IL13RA1, IL15, IL17C, IL17RB, IL17RC, IL17RD, IL18R1, IL1A, IL1R1, IL1RAP, IL20, IL23A, IL24, IL27RA, IL3RA, IL4I1, IL5,
IL5RA, IL6R, IL6ST, ILF2, ILF3, ILK, ILKAP, ILRUN, IMMP1L, IMMP2L, IMMT, IMP3, IMP4, IMPA2, IMPACT, IMPDH1, IMPDH2, INAFM1, INAFM2, INCA1, INCENP, INF2, ING1, ING2, ING3,
ING4, ING5, INIP, INKA1, INKA2, INO80, INO80B, INO80B-WBP1, INO80C, INO80D, INO80E, INPP4A, INPP5A, INPP5B, INPP5E, INPP5F, INPP5K, INPPL1, INSIG1, INSIG2, INSL6, INSR, INSRR, INTS1, INTS10,
INTS11, INTS12, INTS13, INTS14, INTS15, INTS2, INTS3, INTS4, INTS5, INTS7, INTS9, INTU, INVS, IP6K1, IPMK, IPO11, IPO13, IPO4, IPO7, IPO8, IPO9, IPPK, IQANK1, IQCB1, IQCC,
IQCE, IQCH, IQCK, IQCN, IQGAP1, IQGAP2, IQGAP3, IQSEC1, IQUB, IRAK1BP1, IRAK2, IRAK4, IREB2, IRF1, IRF2, IRF2BP1, IRF2BP2, IRF2BPL, IRF3, IRF5, IRF9, IRGQ, IRS2, IRX3, IRX5,
ISCA1, ISCA2, ISCU, ISG15, ISG20L2, ISL2, ISLR2, ISOC1, ISOC2, IST1, ISY1, ISYNA1, ITCH, ITFG2, ITGA1, ITGA2B, ITGA3, ITGA5, ITGA7, ITGAE, ITGB1, ITGB1BP1, ITGB3, ITGB3BP, ITGB4,
ITGB8, ITGBL1, ITK, ITPKA, ITPKC, ITPR1, ITPR2, ITPRIP, ITPRIPL2, ITSN1, ITSN2, IVD, IVNS1ABP, IWS1, IZUMO4, JADE1, JADE2, JADE3, JAG1, JAG2, JAGN1, JAK2, JARID2, JDP2, JKAMP,
JMJD1C, JMJD4, JMJD6, JMJD7, JMJD8, JMY, JOSD1, JOSD2, JPT2, JRK, JRKL, JSRP1, JTB, JUN, JUNB, JUND, JUP, KANK2, KANK3, KANSL1, KANSL1L, KANSL2, KANSL3, KANTR, KARS1,
KAT14, KAT2A, KAT2B, KAT5, KAT6A, KAT6B, KAT7, KAT8, KATNB1, KATNBL1, KATNIP, KAZALD1, KBTBD3, KBTBD4, KBTBD6, KBTBD7, KCMF1, KCNA7, KCNB1, KCNC4, KCND1, KCNE2, KCNG3, KCNH1, KCNH2,
KCNH3, KCNH4, KCNH6, KCNJ11, KCNJ14, KCNJ6, KCNK1, KCNK12, KCNK5, KCNN4, KCNQ2, KCNQ4, KCNT1, KCP, KCTD10, KCTD11, KCTD14, KCTD15, KCTD16, KCTD19, KCTD20, KCTD21, KCTD3, KCTD5, KCTD6,
KCTD7, KCTD9, KDELR1, KDELR2, KDM1A, KDM1B, KDM2A, KDM2B, KDM3A, KDM3B, KDM4A, KDM4B, KDM4D, KDM5A, KDM5B, KDM5C, KDM6A, KDM7A, KDM8, KDSR, KEAP1, KEL, KHDC1, KHDC4, KHDRBS1,
KHDRBS3, KHK, KHSRP, KIAA0232, KIAA0319, KIAA0319L, KIAA0513, KIAA0586, KIAA0753, KIAA0825, KIAA1143, KIAA1191, KIAA1328, KIAA1586, KIAA1671, KIAA1958, KIAA2013, KICS2, KIDINS220, KIF11, KIF13A, KIF13B, KIF14, KIF15, KIF17,
KIF18A, KIF18B, KIF1B, KIF1C, KIF20A, KIF20B, KIF21A, KIF22, KIF23, KIF26A, KIF26B, KIF27, KIF2A, KIF2C, KIF3A, KIF3B, KIF3C, KIF4A, KIF5B, KIF9, KIFBP, KIFC1, KIFC2, KIFC3, KIN,
KIRREL1, KLC2, KLC4, KLF10, KLF11, KLF13, KLF14, KLF16, KLF2, KLF3, KLF6, KLHDC1, KLHDC10, KLHDC2, KLHDC3, KLHDC4, KLHDC8B, KLHDC9, KLHL10, KLHL11, KLHL12, KLHL17, KLHL18, KLHL20, KLHL21,
KLHL22, KLHL23, KLHL24, KLHL25, KLHL26, KLHL27, KLHL35, KLHL36, KLHL40, KLHL42, KLHL5, KLHL7, KLHL9, KLK2, KLLN, KLRC4, KLRC4-KLRK1, KLRG1, KLRK1, KMO, KMT2A, KMT2B, KMT2C, KMT2D, KMT2E,
KMT5A, KMT5B, KMT5C, KNL1, KNOP1, KNSTRN, KNTC1, KPNA1, KPNA2, KPNA3, KPNA4, KPNA5, KPNA6, KPNB1, KPTN, KRABD2, KRABD4, KRABD5, KRAS, KRCC1, KREMEN2, KRI1, KRR1, KRT10-AS1, KRT18,
KRT19, KRT34, KRT7, KRT76, KRT8, KRT80, KRT86, KRTCAP2, KRTDAP, KSR1, KTI12, KXD1, KYAT1, KYAT3, KYNU, L1CAM, L2HGDH, L3HYPDH, L3MBTL2, LACTB, LACTB2, LAG3, LAGE3, LAMA3, LAMA5,
LAMB1, LAMB2, LAMB3, LAMC1, LAMP1, LAMP2, LAMTOR1, LAMTOR2, LAMTOR3, LAMTOR4, LAMTOR5, LANCL2, LAPTM4A, LAPTM4B, LARGE2, LARP1, LARP1B, LARP4, LARP7, LARS1, LARS2, LAS1L, LASP1, LASP1NB, LATS1,
LATS2, LBHD1, LBR, LBX2, LCA5, LCA5L, LCLAT1, LCMT1, LCMT2, LCN12, LCN2, LCN8, LCNL1, LCOR, LCORL, LDAF1, LDAH, LDB1, LDB3, LDHA, LDHD, LDLR, LDLRAD3, LEFTY1, LEMD2,
LEMD3, LENEP, LENG1, LEO1, LEPR, LEPROT, LEPROTL1, LETM1, LETM2, LETMD1, LGALS1, LGALS3, LGALS3BP, LGALSL, LGMN, LGR4, LHPP, LHX1, LHX3, LIAS, LIAT1, LIFR, LIG1, LIG3, LIG4,
LIMA1, LIMCH1, LIMD1, LIME1, LIMK2, LIN28A, LIN37, LIN52, LIN54, LIN7B, LIN7C, LIN9, LINC03040, LINGO1, LIPA, LIPH, LIPT1, LIPT2, LITAFD, LIX1, LIX1L, LLGL1, LLGL2, LLPH, LMAN2,
LMAN2L, LMBR1, LMBR1L, LMBRD1, LMBRD2, LMF2, LMLN, LMNA, LMNB1, LMNB2, LMNTD1, LMNTD2, LMO1, LMTK2, LMTK3, LNP1, LNPEP, LNX1, LNX2, LOC102723971, LOC112694756, LOC402624, LOC645967, LOC730098, LONP1,
LONP2, LONRF3, LOX, LOXHD1, LOXL4, LPCAT1, LPCAT3, LPCAT4, LPGAT1, LPIN1, LPIN2, LPIN3, LPP, LPXN, LRAT, LRATD2, LRBA, LRCH1, LRCH3, LRCH4, LRFN4, LRGUK, LRIF1, LRIG2, LRMDA,
LRP1, LRP10, LRP11, LRP12, LRP2BP, LRP3, LRP4, LRP6, LRPAP1, LRPPRC, LRR1, LRRC1, LRRC14, LRRC23, LRRC24, LRRC26, LRRC27, LRRC28, LRRC37A3, LRRC37B, LRRC40, LRRC41, LRRC42, LRRC45, LRRC46,
LRRC47, LRRC56, LRRC57, LRRC58, LRRC59, LRRC61, LRRC71, LRRC73, LRRC74B, LRRC8A, LRRC8B, LRRC8D, LRRFIP2, LRRIQ1, LRRIQ3, LRRK1, LRRN4, LRSAM1, LRWD1, LSG1, LSM1, LSM10, LSM11, LSM14A, LSM14B,
LSM2, LSM4, LSM5, LSM6, LSM7, LSM8, LSR, LSS, LST1, LTAP1, LTBP2, LTBP3, LTN1, LTO1, LTV1, LUC7L, LUC7L2, LUC7L3, LURAP1, LURAP1L, LXN, LY6E, LY6H, LY6K, LYL1,
LYN, LYPD1, LYPD3, LYPD5, LYPD6, LYPLA1, LYPLA2, LYPLAL1, LYRM2, LYRM4, LYRM7, LYRM9, LYSMD1, LYSMD3, LYSMD4, LZIC, LZTR1, M6PR, MAB21L2, MAB21L3, MACIR, MACO1, MACROD1, MAD1L1, MAD2L1,
MAD2L1BP, MAD2L2, MADCAM1, MADD, MAEA, MAF1, MAFA, MAFB, MAFG, MAFK, MAGEA12, MAGEF1, MAGI1, MAGI3, MAGIX, MAGOH, MAGOHB, MAGT1, MAJIN, MAK, MAK16, MALSU1, MAMDC4, MAML1, MAML2,
MAML3, MAMSTR, MAN1A1, MAN1A2, MAN1B1, MAN1C1, MAN2A1, MAN2A2, MAN2B1, MAN2C1, MANBA, MANBAL, MANF, MANSC4, MAOA, MAOB, MAP1A, MAP1LC3B, MAP1S, MAP2, MAP2K1, MAP2K2, MAP2K3, MAP2K4, MAP2K5,
MAP2K6, MAP2K7, MAP3K1, MAP3K10, MAP3K11, MAP3K12, MAP3K13, MAP3K14, MAP3K21, MAP3K3, MAP3K5, MAP3K6, MAP3K7, MAP3K8, MAP3K9, MAP4, MAP4K1, MAP4K2, MAP4K3, MAP4K4, MAP6D1, MAPDA, MAPK1, MAPK10, MAPK11,
MAPK14, MAPK1IP1L, MAPK3, MAPK7, MAPK8, MAPK8IP3, MAPK9, MAPKAP1, MAPKAPK5, MAPKBP1, MAPRE1, MAPRE2, MAPRE3, MAPT, MARCHF10, MARCHF2, MARCHF4, MARCHF5, MARCHF6, MARCHF7, MARCHF8, MARCHF9, MARCKS, MARCKSL1, MARF1,
MARK1, MARK2, MARK3, MARK4, MARS2, MARVELD2, MAST1, MASTL, MAT2A, MATCAP1, MATCAP2, MATR3, MAU2, MAX, MAZ, MBD1, MBD2, MBD3, MBD3L1, MBD4, MBD5, MBD6, MBIP, MBLAC2, MBNL1,
MBOAT1, MBOAT7, MBTD1, MBTPS1, MBTPS2, MC1R, MCAM, MCAT, MCCC2, MCEE, MCF2L2, MCFD2, MCIDAS, MCL1, MCM10, MCM2, MCM3, MCM3AP, MCM4, MCM5, MCM6, MCM7, MCM8, MCM9, MCMBP,
MCOLN1, MCPH1, MCRIP1, MCRIP2, MCRS1, MCU, MCUB, MDC1, MDH1, MDH1B, MDH2, MDK, MDM2, MDM4, MDN1, MDP1, ME1, MEAF6, MECP2, MECR, MED1, MED10, MED11, MED12, MED13,
MED13L, MED14, MED15, MED16, MED17, MED18, MED19, MED20, MED21, MED22, MED23, MED24, MED25, MED26, MED27, MED28, MED29, MED30, MED31, MED4, MED6, MED8, MED9, MEF2A, MEF2B,
MEF2D, MEGF8, MEGF9, MEIG1, MEIOSIN, MEIS1, MEIS2, MELK, MELTF, MEMO1, MEN1, MEPCE, MESD, MESP1, MEST, MET, METAP1, METRN, METTL1, METTL13, METTL14, METTL15, METTL16, METTL18, METTL21A,
METTL22, METTL23, METTL25, METTL25B, METTL26, METTL2A, METTL2B, METTL3, METTL4, METTL5, METTL6, METTL8, MEX3A, MEX3B, MFAP1, MFAP3, MFAP5, MFF, MFHAS1, MFN1, MFN2, MFNG, MFSD1, MFSD11, MFSD12,
MFSD2B, MFSD6, MFSD8, MGA, MGAT2, MGAT4B, MGAT5, MGAT5B, MGLL, MGME1, MGMT, MGRN1, MGST3, MIA3, MIB1, MIB2, MICAL3, MICALL1, MICALL2, MICB, MICOS10, MICOS10-NBL1, MICOS13, MICU1, MICU2,
MID1IP1, MIDN, MIEF2, MIEN1, MIER2, MIF4GD, MIGA1, MIGA2, MIIP, MIMS1, MIMS2, MINDY1, MINDY2, MINDY3, MINDY4, MINK1, MINPP1, MIOS, MIPEP, MIPOL1, MIR1915HG, MIS18A, MIS18BP1, MISFA, MISO1,
MISP, MISP3, MITD1, MIX23, MKKS, MKLN1, MKNK1, MKNK2, MKRN1, MKRN2, MKRN3, MKS1, MLEC, MLF2, MLH1, MLH3, MLLT1, MLLT3, MLLT6, MLST8, MLX, MLXIP, MLXIPL, MMACHC, MMADHC,
MMD, MMP11, MMP15, MMP23B, MMP24OS, MMP28, MMRN2, MMS22L, MMUT, MN1, MNAT1, MND1, MNMIP1, MNT, MNX1, MOAP1, MOB1A, MOB1B, MOB3A, MOB3B, MOB4, MOCOS, MOCS2, MOCS3, MOGS,
MOK, MON1A, MON1B, MON2, MORC2, MORC3, MORC4, MORF4L1, MORF4L2, MORN1, MORN2, MORN3, MORN4, MORN5, MOSMO, MOSPD2, MOSPD3, MOV10, MPC1, MPC2, MPDU1, MPDZ, MPG, MPHOSPH10, MPHOSPH6,
MPHOSPH8, MPHOSPH9, MPI, MPLKIP, MPND, MPP2, MPPE1, MPRIP, MPV17, MPV17L2, MPZL1, MPZL2, MPZL3, MRE11, MRFAP1L1, MRGBP, MRI1, MRM1, MRM2, MRM3, MROH1, MROH5, MRPL1, MRPL10, MRPL11,
MRPL12, MRPL13, MRPL14, MRPL15, MRPL16, MRPL17, MRPL18, MRPL19, MRPL2, MRPL20, MRPL21, MRPL22, MRPL24, MRPL27, MRPL28, MRPL3, MRPL30, MRPL32, MRPL33, MRPL34, MRPL35, MRPL36, MRPL38, MRPL39, MRPL4,
MRPL40, MRPL41, MRPL42, MRPL43, MRPL44, MRPL46, MRPL47, MRPL49, MRPL50, MRPL51, MRPL52, MRPL54, MRPL55, MRPL57, MRPL58, MRPL9, MRPS10, MRPS11, MRPS12, MRPS14, MRPS15, MRPS16, MRPS17, MRPS18A, MRPS18B,
MRPS18C, MRPS2, MRPS21, MRPS23, MRPS24, MRPS25, MRPS26, MRPS27, MRPS28, MRPS30, MRPS31, MRPS33, MRPS34, MRPS35, MRPS6, MRPS7, MRPS9, MRRF, MRS2, MRTFA, MRTFB, MRTO4, MSANTD3, MSANTD4, MSH2,
MSH4, MSH5, MSI2, MSL1, MSL2, MSLN, MSMO1, MSMP, MSRA, MSRB1, MST1R, MSX1, MT1F, MT1X, MT2A, MTA2, MTA3, MTAP, MTARC1, MTARC2, MTBP, MTCH1, MTCH2, MTCL1, MTCL2,
MTDH, MTERF1, MTERF3, MTERF4, MTF1, MTF2, MTFMT, MTFP1, MTFR2, MTG1, MTG2, MTHFD1, MTHFD1L, MTHFD2, MTHFS, MTHFSD, MTIF2, MTIF3, MTLN, MTM1, MTMR10, MTMR12, MTMR14, MTMR2, MTMR4,
MTMR9, MTO1, MTOR, MTPAP, MTPN, MTR, MTRES1, MTREX, MTRF1L, MTRFR, MTRR, MTSS2, MTTP, MTURN, MTUS1, MTX1, MTX2, MTX3, MUC1, MUC2, MUL1, MUS81, MUTYH, MVB12A, MVD,
MVK, MXD3, MXD4, MXI1, MYB, MYBBP1A, MYBL1, MYBPC2, MYBPC3, MYC, MYCBP2, MYCL, MYCN, MYD88, MYDGF, MYEOV, MYG1, MYH10, MYH9, MYL11, MYL12A, MYL12B, MYL5, MYL6, MYL6B,
MYLIP, MYLK3, MYNN, MYO10, MYO15B, MYO18A, MYO19, MYO1D, MYO1E, MYO1G, MYO5A, MYO6, MYO7A, MYO9A, MYO9B, MYOF, MYOM3, MYORG, MYPN, MYPOP, MYRF, MYSM1, MYT1, MZB1, MZF1,
MZT1, MZT2A, N4BP1, N4BP2, N4BP2L2, N4BP3, NAA10, NAA15, NAA16, NAA20, NAA25, NAA30, NAA35, NAA38, NAA40, NAA50, NAA60, NAA80, NAB2, NABP1, NABP2, NACC1, NACC2, NADK, NADK2,
NADSYN1, NAE1, NAF1, NAGLU, NAIF1, NANOS1, NANOS3, NANP, NANS, NAP1L1, NAP1L4, NAPA, NAPB, NAPEPLD, NAPG, NAPRT, NARF, NARS1, NARS2, NASP, NAT10, NAT14, NAT9, NATD1, NAXD,
NAXE, NBAS, NBDY, NBEAL1, NBEAL2, NBL1, NBN, NBPF1, NBR1, NCAPD2, NCAPG, NCAPG2, NCAPH, NCAPH2, NCBP1, NCBP2, NCBP2AS2, NCBP3, NCDN, NCEH1, NCK1, NCKAP1, NCKAP5L, NCKIPSD, NCLN,
NCOA1, NCOA3, NCOA4, NCOA5, NCOA6, NCOA7, NCOR1, NCOR2, NCR1, NCR3LG1, NCS1, NCSTN, NDC1, NDC80, NDE1, NDFIP1, NDFIP2, NDOR1, NDRG3, NDST2, NDUFA1, NDUFA10, NDUFA11, NDUFA12, NDUFA13,
NDUFA2, NDUFA3, NDUFA5, NDUFA6, NDUFA7, NDUFA8, NDUFA9, NDUFAB1, NDUFAF1, NDUFAF2, NDUFAF3, NDUFAF4, NDUFAF5, NDUFAF6, NDUFAF7, NDUFAF8, NDUFB1, NDUFB10, NDUFB11, NDUFB4, NDUFB5, NDUFB6, NDUFB7, NDUFB9, NDUFC1,
NDUFC2, NDUFC2-KCTD14, NDUFS1, NDUFS2, NDUFS3, NDUFS4, NDUFS5, NDUFS6, NDUFS7, NDUFS8, NDUFV1, NDUFV2, NDUFV3, NECAB3, NECAP1, NECAP2, NECTIN2, NEDD1, NEDD4, NEDD4L, NEDD8, NEDD8-MDP1, NEIL1, NEIL2, NEIL3,
NEK1, NEK11, NEK2, NEK4, NEK7, NEK8, NEK9, NELFA, NELFB, NELFCD, NELFE, NEMF, NEMP1, NENF, NES, NET1, NETO2, NEU1, NEURL1, NEURL2, NEURL3, NEURL4, NF1, NF2, NFAT5,
NFATC1, NFATC2IP, NFATC3, NFE2, NFE2L1, NFE2L2, NFIL3, NFIX, NFKB2, NFKBIA, NFKBIB, NFKBIL1, NFS1, NFU1, NFX1, NFXL1, NFYA, NFYB, NFYC, NGDN, NGLY1, NGRN, NHEJ1, NHERF1, NHERF2,
NHLRC1, NHLRC2, NHLRC3, NHLRC4, NHP2, NHS, NHSL3, NIBAN1, NIBAN2, NICN1, NICOL1, NIF3L1, NINJ1, NIP7, NIPA2, NIPAL3, NIPBL, NIPSNAP2, NIPSNAP3A, NIPSNAP3B, NIT1, NIT2, NKAIN4, NKAP, NKD2,
NKIRAS1, NKIRAS2, NKRF, NKTR, NKX3-2, NLE1, NLGN2, NLN, NLRC5, NLRP1, NME1, NME2, NME3, NME6, NME7, NMNAT1, NMT1, NNT, NOAZFP, NOB1, NOC2L, NOC3L, NOC4L, NOCT, NOD1,
NOL10, NOL11, NOL12, NOL6, NOL7, NOL9, NOLC1, NOM1, NONO, NOP10, NOP14, NOP16, NOP2, NOP53, NOP56, NOP58, NOP9, NOPCHAP1, NOS1AP, NOS3, NOSIP, NOTCH1, NOTUM, NOXA1, NOXO1,
NPAS2, NPAS4, NPAT, NPC1, NPC2, NPDC1, NPFF, NPHP1, NPHP3, NPHP4, NPIPB2, NPL, NPLOC4, NPM1, NPM3, NPR1, NPR2, NPRL2, NPRL3, NPTN, NPTX1, NPW, NQO1, NQO2, NR1D1,
NR1H2, NR1H3, NR2C1, NR2C2, NR2C2AP, NR2F1, NR2F2, NR2F6, NR3C1, NR4A2, NR4A3, NR5A1, NR6A1, NRARP, NRAS, NRBF2, NRDC, NRDE2, NRF1, NRN1L, NRXN2, NSA2, NSD1, NSD2, NSD3,
NSDHL, NSFL1C, NSG2, NSL1, NSMAF, NSMCE1, NSMCE2, NSMCE3, NSMCE4A, NSMF, NSUN2, NSUN3, NSUN4, NSUN5, NSUN6, NT5C, NT5C2, NT5C3A, NT5C3B, NT5DC1, NT5DC2, NT5DC3, NTAN1, NTAQ1, NTHL1,
NTMT1, NTN4, NTNG2, NTPCR, NTRK1, NTSR1, NTSR2, NUAK2, NUBP1, NUBP2, NUBPL, NUCB1, NUCB2, NUCKS1, NUDCD1, NUDCD2, NUDCD3, NUDT1, NUDT13, NUDT15, NUDT16, NUDT16L1, NUDT17, NUDT18, NUDT19,
NUDT2, NUDT21, NUDT22, NUDT3, NUDT4, NUDT4B, NUDT5, NUDT6, NUDT8, NUDT9, NUF2, NUFIP1, NUFIP2, NUMA1, NUMB, NUMBL, NUP107, NUP133, NUP153, NUP155, NUP160, NUP188, NUP205, NUP210, NUP214,
NUP37, NUP42, NUP43, NUP50, NUP54, NUP58, NUP62, NUP85, NUP88, NUP93, NUP98, NUS1, NUSAP1, NUTF2, NUTM1, NVL, NWD1, NXF1, NXN, NXNL2, NXPE3, NXT1, NYAP1, OARD1, OAS1,
OAS3, OAT, OAZ1, OAZ3, OBI1, OBSCN-AS1, OCEL1, OCIAD2, ODAD1, ODAD3, ODAD4, ODC1, ODF2L, ODR4, OFD1, OGA, OGDH, OGFOD1, OGFOD2, OGFOD3, OGFR, OGG1, OGT, OIP5, OLFM1,
OLR1, OMA1, ONECUT2, ONECUT3, OOSP3, OPA1, OPA3, OPHN1, OPRL1, OR51B5, ORAI1, ORC1, ORC2, ORC3, ORC5, ORC6, ORMDL1, ORMDL2, ORMDL3, OS9, OSBP, OSBP2, OSBPL11, OSBPL1A, OSBPL5,
OSBPL6, OSBPL7, OSBPL8, OSBPL9, OSCAR, OSCP1, OSER1, OSGEP, OSGEPL1, OSGIN2, OSMR, OSR2, OST4, OSTC, OSTF1, OTOP2, OTUB1, OTUB2, OTUD1, OTUD3, OTUD4, OTUD5, OTUD6B, OTUD7A, OTUD7B,
OTULIN, OTULINL, OVCA2, OVOL1, OXA1L, OXCT1, OXLD1, OXNAD1, OXSM, OXSR1, P2RX7, P2RY2, P3H1, P3H2, P3H4, P4HA1, P4HA2, P4HB, P4HTM, PA2G4, PAAF1, PAAT, PABIR1, PABIR2, PABPC1,
PABPC1L, PABPC4, PABPN1, PACC1, PACS1, PACS2, PACSIN2, PACSIN3, PAF1, PAFAH1B1, PAFAH1B2, PAFAH2, PAGR1, PAIP1, PAK1, PAK1IP1, PAK2, PAK4, PAK6, PALB2, PALM3, PALMD, PALS1, PALS2, PAN2,
PAN3, PANK3, PANK4, PANX1, PAPOLG, PAPSS1, PAPSS2, PAQR3, PAQR4, PAQR5, PARD6A, PARD6B, PARK7, PARL, PARN, PARP1, PARP10, PARP12, PARP14, PARP16, PARP2, PARP3, PARP6, PARP9, PARPBP,
PARS2, PASK, PATL1, PATL2, PATZ1, PAWR, PAXBP1, PAXIP1, PAXX, PBK, PBLD, PBRM1, PBX2, PBX3, PBX4, PBXIP1, PC, PCBD1, PCBD2, PCBP1, PCBP2, PCBP4, PCCA, PCCB, PCDH1,
PCDH7, PCDH9, PCDHA8, PCDHGA10, PCED1A, PCED1B, PCF11, PCGF1, PCGF2, PCGF6, PCID2, PCIF1, PCK2, PCLAF, PCM1, PCMTD1, PCNA, PCNP, PCNT, PCNX3, PCNX4, PCSK1, PCSK4, PCSK7, PCSK9,
PCYOX1, PCYOX1L, PCYT1A, PCYT2, PDAP1, PDCD10, PDCD11, PDCD1LG2, PDCD2, PDCD2L, PDCD4, PDCD5, PDCD6, PDCD6IP, PDCD7, PDCL, PDCL3, PDE10A, PDE11A, PDE12, PDE3A, PDE4A, PDE6D, PDE6G, PDE7A,
PDE7B, PDE8A, PDF, PDGFA, PDHA1, PDHB, PDHX, PDIA3, PDIA4, PDIA5, PDIK1L, PDK1, PDK2, PDK3, PDLIM7, PDPK1, PDRG1, PDS5A, PDS5B, PDSS2, PDXK, PDXP, PDZD2, PDZD7, PDZD8,
PDZD9, PDZK1IP1, PEAK1, PEAR1, PEBP1, PEBP4, PEDS1, PEDS1-UBE2V1, PEF1, PEG10, PELO, PELP1, PEMT, PER1, PER2, PER3, PERP, PET100, PET117, PEX1, PEX10, PEX11A, PEX11B, PEX11G, PEX13,
PEX14, PEX16, PEX19, PEX26, PEX3, PEX39, PEX6, PEX7, PFAS, PFDN1, PFDN2, PFDN4, PFDN6, PFKFB1, PFKFB2, PFKFB3, PFKL, PFKM, PFN1, PGAM1, PGAM5, PGAP2, PGAP4, PGBD1, PGBD2,
PGBD4, PGCKA1, PGD, PGGT1B, PGK1, PGLS, PGM1, PGM2L1, PGP, PGPEP1, PGS1, PHACTR4, PHAF1, PHB1, PHB2, PHC3, PHETA1, PHF1, PHF12, PHF13, PHF19, PHF20, PHF20L1, PHF21A, PHF23,
PHF3, PHF5A, PHF6, PHF7, PHF8, PHGDH, PHIP, PHKA1, PHKA2, PHKG2, PHLDA1, PHLDA2, PHLDA3, PHLPP1, PHOSPHO1, PHOSPHO2, PHPT1, PHRF1, PHTF1, PHTF2, PHYH, PHYKPL, PI3, PI4K2A, PI4KA,
PI4KB, PIAS1, PIAS3, PIAS4, PIBF1, PICALM, PIDD1, PIERCE1, PIERCE2, PIEZO1, PIF1, PIGA, PIGB, PIGBOS1, PIGC, PIGF, PIGG, PIGH, PIGK, PIGL, PIGN, PIGO, PIGP, PIGQ, PIGS,
PIGT, PIGU, PIGW, PIGX, PIGY, PIGZ, PIH1D1, PIK3C2A, PIK3C2B, PIK3C3, PIK3CA, PIK3CB, PIK3IP1, PIK3R1, PIK3R2, PIK3R3, PIK3R4, PIKFYVE, PIM1, PIM2, PIMREG, PIN1, PINK1, PINLYP, PINX1,
PIP4K2B, PIP4K2C, PIP4P1, PIP5K1A, PIP5K1C, PIP5KL1, PIPOX, PISD, PITHD1, PITPNA, PITPNB, PITPNC1, PITPNM1, PITPNM2, PITRM1, PITX3, PIWIL2, PIWIL4, PJA2, PJVK, PKIB, PKIG, PKM, PKMYT1, PKN1,
PKN2, PKN3, PKNOX1, PLA2G12A, PLA2G15, PLA2G4A, PLA2G4B, PLA2G4C, PLAA, PLAAT3, PLAC1, PLAG1, PLAGL2, PLAU, PLBD2, PLCB2, PLCB3, PLCD1, PLCD3, PLCD4, PLCG2, PLCL1, PLCXD1, PLCXD2, PLD1,
PLD3, PLD6, PLEC, PLEK2, PLEKHA1, PLEKHA2, PLEKHA3, PLEKHA6, PLEKHA7, PLEKHA8, PLEKHF2, PLEKHG2, PLEKHG4, PLEKHH1, PLEKHH3, PLEKHJ1, PLEKHM3, PLEKHO2, PLGRKT, PLIN3, PLK2, PLK3, PLK4, PLOD2, PLP2,
PLPBP, PLPP1, PLPP2, PLPP3, PLPP5, PLPP6, PLPP7, PLPPR3, PLRG1, PLS1, PLS3, PLSCR1, PLSCR3, PLSCR4, PLVAP, PLXDC1, PLXNA2, PLXNB1, PLXNB3, PLXND1, PM20D2, PMAIP1, PMEL, PMF1, PML,
PMM1, PMPCA, PMPCB, PMS1, PMVK, PNISR, PNKD, PNKP, PNMA1, PNN, PNO1, PNPLA2, PNPLA4, PNPLA6, PNPLA7, PNPLA8, PNPO, PNPT1, PNRC1, PNRC2, POC1A, POC1B, POC1B-GALNT4, POC5, PODNL1,
POFUT1, POFUT2, POFUT4, POGK, POGLUT1, POGLUT2, POGZ, POLA1, POLA2, POLB, POLD1, POLD2, POLD3, POLD4, POLDIP2, POLDIP3, POLE, POLE2, POLE3, POLE4, POLG, POLG2, POLH, POLI, POLK,
POLL, POLM, POLN, POLQ, POLR1A, POLR1B, POLR1F, POLR1G, POLR2A, POLR2B, POLR2C, POLR2D, POLR2E, POLR2I, POLR2K, POLR2L, POLR2M, POLR3A, POLR3B, POLR3C, POLR3D, POLR3E, POLR3F, POLR3GL, POLR3H,
POLR3K, POLRMT, POM121, POM121C, POMGNT2, POMK, POMT1, POMT2, PON2, POP1, POP4, POP5, POP7, POR, PORCN, POT1, POU2F1, POU4F1, POU6F1, PPA1, PPA2, PPAN, PPARA, PPARD, PPARGC1B,
PPAT, PPCDC, PPCS, PPDPF, PPEF1, PPFIA1, PPFIA3, PPFIA4, PPHLN1, PPIA, PPIB, PPIC, PPIF, PPIG, PPIH, PPIL1, PPIL2, PPIL3, PPIL4, PPIP5K2, PPM1D, PPM1F, PPM1G, PPM1H, PPM1J,
PPM1L, PPM1M, PPME1, PPOX, PPP1CA, PPP1CB, PPP1CC, PPP1R12A, PPP1R12B, PPP1R12C, PPP1R13B, PPP1R13L, PPP1R14A, PPP1R14B, PPP1R15A, PPP1R15B, PPP1R16A, PPP1R18, PPP1R2, PPP1R21, PPP1R26, PPP1R35, PPP1R36, PPP1R37, PPP1R3C,
PPP1R3D, PPP1R3E, PPP1R3F, PPP1R3G, PPP1R7, PPP1R8, PPP1R9B, PPP2CA, PPP2CB, PPP2R1A, PPP2R1B, PPP2R2D, PPP2R3B, PPP2R3C, PPP2R5A, PPP2R5B, PPP2R5C, PPP2R5D, PPP2R5E, PPP3CA, PPP3CB, PPP3CC, PPP4C, PPP4R3A, PPP4R3B,
PPP5C, PPP5D1P, PPP6C, PPP6R1, PPP6R2, PPP6R3, PPRC1, PPT2, PPWD1, PPY, PQBP1, PRADC1, PRAF2, PRAME, PRCC, PRDM1, PRDM10, PRDM11, PRDM12, PRDM15, PRDM16, PRDM4, PRDX1, PRDX2, PRDX3,
PRDX4, PRDX5, PRDX6, PREB, PRELID1, PRELID2, PRELID3A, PRELID3B, PREP, PREPL, PREX1, PRH1, PRICKLE3, PRICKLE4, PRIM1, PRIM2, PRIMPOL, PRKAA1, PRKAA2, PRKAB1, PRKAB2, PRKACA, PRKAG1, PRKAG2, PRKAR1A,
PRKAR2A, PRKAR2B, PRKCE, PRKCI, PRKCSH, PRKCZ, PRKD2, PRKD3, PRKDC, PRKRA, PRKRIP1, PRMT1, PRMT2, PRMT2IP, PRMT3, PRMT5, PRMT6, PRMT7, PRMT9, PRND, PRNP, PROCA1, PROKR1, PRORP, PROSER1,
PROSER3, PRP4K, PRPF18, PRPF19, PRPF3, PRPF31, PRPF38A, PRPF38B, PRPF4, PRPF40A, PRPF40B, PRPF6, PRPF8, PRPS1, PRPSAP1, PRR11, PRR12, PRR13, PRR14, PRR14L, PRR3, PRR35, PRR4, PRR7, PRRC1,
PRRC2A, PRRC2B, PRRC2C, PRRG2, PRRG4, PRRT1, PRRT2, PRRT3, PRSS22, PRSS27, PRSS36, PRSS50, PRSS51, PRTG, PRUNE1, PRXL2B, PSAP, PSAT1, PSCA, PSD, PSEN1, PSENEN, PSIP1, PSKH1, PSKH2,
PSMA1, PSMA2, PSMA3, PSMA4, PSMA5, PSMA7, PSMB1, PSMB2, PSMB3, PSMB4, PSMB5, PSMB6, PSMB7, PSMB9, PSMC1, PSMC3, PSMC3IP, PSMC4, PSMC5, PSMC6, PSMD1, PSMD10, PSMD11, PSMD12, PSMD3,
PSMD4, PSMD5, PSMD7, PSMD8, PSMD9, PSME3, PSME3IP1, PSME4, PSMG1, PSMG3, PSMG4, PSORS1C1, PSPC1, PSPH, PSRC1, PSTK, PSTPIP2, PTAR1, PTBP1, PTBP2, PTBP3, PTCD1, PTCD2, PTCD3, PTCH2,
PTDSS1, PTDSS2, PTEN, PTER, PTGDS, PTGER1, PTGER4, PTGES, PTGES2, PTGES3, PTGES3L, PTGFRN, PTGR1, PTGR2, PTGR3, PTGS2, PTK2, PTK2B, PTK6, PTK7, PTMA, PTMS, PTOV1, PTP4A1, PTP4A2,
PTPA, PTPDC1, PTPMT1, PTPN1, PTPN12, PTPN14, PTPN18, PTPN23, PTPN3, PTPN4, PTPN6, PTPN7, PTPN9, PTPRCAP, PTPRE, PTPRF, PTPRH, PTPRJ, PTPRK, PTPRU, PTRH1, PTRH2, PTRHD1, PTS, PTTG1,
PTTG1IP, PUDP, PUF60, PUM1, PUM3, PURA, PURB, PURG, PUS1, PUS10, PUS3, PUS7, PUS7L, PUSL1, PWP1, PWWP2A, PWWP2B, PWWP3A, PXDC1, PXK, PXMP2, PXMP4, PXN, PXT1, PYCR1,
PYCR2, PYCR3, PYGB, PYGL, PYGM, PYM1, PYROXD1, PYROXD2, PYURF, QNG1, QPCTL, QRFP, QRICH1, QRSL1, QSER1, QSOX1, QSOX2, QTGAL, QTMAN, QTRT1, R3HCC1, R3HCC1L, R3HDM1, R3HDM2, RAB10,
RAB11A, RAB11B, RAB11FIP1, RAB11FIP2, RAB11FIP3, RAB11FIP5, RAB12, RAB13, RAB18, RAB1A, RAB1B, RAB21, RAB22A, RAB23, RAB24, RAB26, RAB27A, RAB28, RAB29, RAB2A, RAB2B, RAB30, RAB31, RAB32, RAB33B,
RAB34, RAB36, RAB37, RAB3A, RAB3D, RAB3GAP1, RAB3GAP2, RAB3IL1, RAB3IP, RAB40B, RAB40C, RAB43, RAB4A, RAB5A, RAB5B, RAB5C, RAB5IF, RAB6A, RAB7A, RAB8A, RAB8B, RAB9A, RABAC1, RABEP1, RABEPK,
RABGAP1, RABGAP1L, RABGEF1, RABGGTA, RABGGTB, RABIF, RABL6, RAC1, RAC3, RACGAP1, RAD17, RAD18, RAD21, RAD23A, RAD23B, RAD50, RAD51, RAD51AP1, RAD51B, RAD51C, RAD52, RAD54B, RAD54L, RAD9A, RAD9B,
RAET1L, RAF1, RAG1, RALA, RALB, RALBP1, RALGAPA1, RALGAPA2, RALGAPB, RALGDS, RALGPS1, RALY, RAMAC, RAN, RANBP1, RANBP10, RANBP2, RANBP3, RANBP6, RANBP9, RANGAP1, RANGRF, RAP1B, RAP1GAP, RAP1GDS1,
RAP2A, RAP2B, RAP2C, RAPGEF1, RAPGEF3, RAPGEF6, RAPH1, RAPSN, RARA, RARG, RARRES1, RARS1, RARS2, RASA1, RASA2, RASAL2, RASD1, RASGRP2, RASGRP3, RASIP1, RASSF4, RASSF5, RAVER1, RB1, RBAK,
RBAK-RBAKDN, RBBP4, RBBP5, RBBP7, RBBP9, RBCK1, RBFA, RBIS, RBKS, RBL1, RBM10, RBM12, RBM12B, RBM14, RBM15, RBM15B, RBM17, RBM18, RBM19, RBM22, RBM23, RBM25, RBM26, RBM27, RBM28,
RBM3, RBM33, RBM34, RBM38, RBM39, RBM4, RBM41, RBM42, RBM43, RBM45, RBM48, RBM4B, RBM5, RBM6, RBM8A, RBMS2, RBMX, RBMX2, RBMXL1, RBP5, RBPJ, RBPJL, RBPMS, RBSN, RBX1

Transcription factor: ZHX1 (zinc fingers and homeoboxes 1)
